Organism: Homo sapiens
Source: ChEA3 tissue library, endocrine glands
Content: genes co-expressed with the factor in samples of this tissue

Co-expressed genes (300):
CCDC180, OR6M3P, RP11-746M1.2, ATP8A2P1, ZC3H6, ZNF518A, RPSAP65, CYP4A26P, ATXN3L, OR7E101P, RP11-645C24.4, LY6L, RP11-141C7.2, RP11-368M16.7, OR5AK2, RP11-815J4.6, RP11-408E5.4, RP11-96L14.8, ENPP7P1, ALG1L2, RBMY1A1, RP11-403F21.4, ADAM5, PPP1R2P2, RP13-210D15.9,
RP11-382B18.5, SPINK7, AC092835.2, AC007875.2, RNY4P13, AC093642.5, DEFB109A, TMED11P, RP11-403I13.4, POLR1HASP, RP11-131M6.1, MRPL35P3, GS1-600G8.4, CCDC179, BMS1P3, H3-4, BP-2171C21.2, RP11-303G3.6, HMGB1P35, RP11-23J9.7, RP11-249L12.1, GOLGA8M, AKAP4, RP11-402G3.5, AC096579.13,
NBPF5P, CXorf51B, C16orf82, ENPP7P3, HSFY2, PPP1R2B, AC009120.3, ANKRD62P1, CTB-161M19.2, RP11-495P10.10, RNASE11, RP11-123K3.4, KIZ, RP11-402G3.3, TRGV2, RP11-307F22.2, RP11-84A14.6, UGT2B17, ADAM7, RP11-23J9.6, RP5-937E21.8, TRPC5OS, BMS1P21, CTD-2547E10.6, RP1-172N19.1,
RP11-794P6.2, CAPN3, GUCY2C, TRBV27, TDH, RP11-322N21.2, SLC25A24P1, ENPP7P4, CALML3, CTD-2313N18.7, DEFB109B, OR2A1, PARP4P3, PRSS51, XXBAC-BPG32J3.20, RP3-465N24.5, OFD1P6Y, RP11-343C2.7, RP13-33H18.1, DEFB109D, XX-FW81066F1.2, PRB3, MED28P7, RBBP4P2, DDN,
IFNG, RP11-369J21.13, RP11-265D19.6, RPS21P4, CDR1, AP005242.1, SAA2-SAA4, FAM236A, HCG27, PPP1R2P1, CTD-2285G11.1, DNAJB8, RP11-141C7.5, CATSPERZ, BMS1P4, FRG2KP, RP11-508N22.9, TP53TG3, TUBA3C, CLDN34, RP5-905H7.10, TEX21P, ZNF705A, HAPSTR1, ZNF705EP,
TEX12, RP11-248C1.3, PPP1R2, RPSAP41, PFN1P6, RP11-206L10.8, RP11-73B2.6, PGBD4P3, MBL1P, OR6F1, OR10R3P, TRAJ54, IFITM4P, OR10R2, MT1X, SYNM, PFN1P10, IL21, SUGT1P3, SMCP, RP11-266K4.1, AL450992.6, RP11-506K19.1, CLEC12B, RP11-236F9.2,
TMEM202, RP11-262H14.11, BMS1P7, OR6E1P, RP11-119D9.4, RP11-157L3.6, RP11-104H15.12, GREP1, AC010547.9, TSSK1B, CCDC150P1, RP11-322E11.6, SUGT1, RP11-551L14.8, RP11-672F9.1, MCHR2, TUBA3D, RPL23AP1, PDXDC2P, PRM2, RP11-295P9.13, TTC4P1, MGAM2, CDIPTOSP, DEFB131A,
NUDT3, MYOD1, TRGV3, ANTXRL, ACOT6, AC098826.5, MIPEPP3, PFN1P4, RP11-55J15.2, CTD-2134P3.2, NBPF4, PDZK1P1, IQCF4P, RNF2P1, OR2C3, AC090958.5, RP11-451G4.2, CH17-472G23.1, CYP4F25P, OR14A2, ZNF512, CD99P1, RP11-204M4.2, OR10G2, PFN1P3,
ANTXRLP1, ZBTB32, IDI2, PARGP1, ANKRD18DP, NKAPP1, RP11-702H23.2, KCNN3, RP11-407P15.1, AF011889.5, AC005779.2, GHRL, CFAP99, SPEM1, GRIFIN, SLC25A51P1, RPS3AP34, KIAA0040, AC007272.3, RP11-903H12.5, RP4-777O23.3, RP11-213G2.1, CST13P, KLRA1P, ACSM5P1,
CXorf49, CXorf49B, SMURF2P1, RP11-504P24.3, GS1-259H13.13, OR7E12P, GLUD1P2, BOD1L2, KCNJ10, ULK4P1, ADGRG3, RPL23AP51, AC003958.1, KRT41P, TRGV4, COCH, RP11-885B4.2, AC131097.4, MMP12, CCPG1, RP11-100G15.10, OR2A9P, SDHAP1, CMTM2, RP11-513O17.1,
LDC1P, STAC3, RP11-96A1.4, IQCF5, RP11-392E22.5, CTD-2302A16.2, ADAD2, SCAMP1, C5orf67, LILRA3, CTD-2666L21.1, PFN1P8, KRT89P, PRM1, LMAN1L, RP11-574E24.3, FXYD6-FXYD2, ATE1OSP, IGHE, ZNF337, SSPN, BP-2189O9.2, RP11-403P17.5, GRIP2, FAM90A26,
RP13-210D15.4, ZP3RP, OR5BT1P, BMS1P1, LA16C-306E5.2, MT1DP, MAL2, RP11-15B24.3, DES, RP11-419C5.2, RP11-50E11.2, RP11-605P22.1, ANOS2P, UCHL3, RNASE4, MRLN, RP11-77K12.5, MICE, DCAF8L2, RP11-146B14.1, RCAN3, AC213203.1, ANKRD18A, C1QTNF9, TPTE2P5

Transcription factor: ZNF154 (zinc finger protein 154)
